# PMC7902901 F5

Organism: Homo sapiens
Source: Enrichr library PFOCR Pathways 2023
Set type: genes read from a pathway figure of a published paper
Resource: https://pfocr.wikipathways.org/

Genes (16):
- PTEN (phosphatase and tensin homolog)
- TPM2 (tropomyosin 2)
- SRF (serum response factor)
- SP3 (Sp3 transcription factor)
- ANXA6 (annexin A6)
- GATA4 (GATA binding protein 4)
- CALD1 (caldesmon 1)
- CREBBP (CREB binding lysine acetyltransferase)
- NKX2-5 (NK2 homeobox 5)
- SP1 (Sp1 transcription factor)
- ELK1 (ETS transcription factor ELK1)
- SMAD4 (SMAD family member 4)
- TLN1 (talin 1)
- SMAD3 (SMAD family member 3)
- SMAD2 (SMAD family member 2)
- SP2 (Sp2 transcription factor)

Study: PMC7902901
